Transcription factor: DPF1 (double PHD fingers 1)
Species: Homo sapiens
Database: ChEA3 tissue library, retina
Content: genes co-expressed with the factor in samples of this tissue

Co-expressed genes (300):
GDAP1L1 ARHGAP33 CACNB1 KCNQ2 IGLON5 SBK1 RAB15 NLGN3 NNAT CELF5 MAPT SCRT2 JPH4 POU2F2 GABBR1 ELAVL3 GPRIN1 ACTL6B BARHL2 FKBP1B FXYD6 CRMP1 FXYD7 FAM131B STMN4
CACNG4 PRRT2 HCN3 POU4F1 GDPD2 TUBB GPR153 PPP1R1A NCAN TMEM35A DPYSL5 RUSC1 MPP3 RTN1 SHISA7 ILF3 TMEM151B SMARCC2 MEIS3 MAST1 ZCCHC12 OLFM1 MATCAP1 JPT1 LPCAT4
DNMT3B PTPN5 ISLR2 TUBA1A FERD3L CPNE4 CNIH2 CADM3 PREX1 SEPTIN3 TP53I11 NOVA2 KIF3C LPAR2 CTB-167G5.7 FBN3 PIP4K2B RIMS3 RNF112 SEPTIN6 TEX14BP MDC1 GDI1 ARRB2 CENPV
TMSB15A BMERB1 CCER2 SMYD2 MTCL2 FYN STMN1 TMEM121B HMGB3 GRIN2D DRP2 VSTM2L DSCAM SMIM18 CELF3 PABPN1 NALF2 RBFOX2 PARP6 NMNAT2 INA CNTROB TAGLN3 EOMES ATAT1
UNC13A PKIA SEMA6A CRABP1 L1CAM B4GALNT1 NSG1 ADD2 SHD TRIM67 PNMT ZNF521 CPNE9 DGCR8 MAP6 NPPA STMN2 CCDC184 STRIP1 RIT2 CTD-2575K13.6 NAA40 CENPT CDH20 DCTN2
RP11-673C5.1 DNAAF9 TUBB2A GLRA2 ZDHHC8BP CELF4 RBPMS2 CACNB3 ZACN PARP2 TUBB2B NUP93 CBLN2 DNAJB5 CALM3 CBX2 PDE9A NXF4 GNG2 PIRT TRARG1 LUC7L NKAIN1 IRX4 ATL1
REEP1 CGN EWSR1 SMARCD1 UBE2N VSTM2B CUX2 SEZ6L KCNS2 AGAP2 PSD2 GAP43 NCOA5 PJA1 RRP7BP EBF3 NCBP3 MTMR4 MLLT11 CCDC188 E2F1 CIB2 HTR1B FNDC5 GPR161
NES PBX2 MICAL1 ADAM11 LIG1 CDK5R1 TFAP2B SRGAP2 LRRN3 SEMA6C BASP1 PILRB SLC25A14 ZKSCAN2 NXF2B FSD1 LYSMD4 CAMK2N1 RND2 CYRIA USP43 FAR2P2 GNG3 SCN2A CPXM1
NSG2 MEX3A RBM4B RP11-12L8.2 GPR173 CPAP TRH SAMD14 POU4F3 PTPRO FSTL4 CHRNB3 HUNK MYT1 IRX2 CD200 HIC2 PLEKHA6 ISL1 ZSWIM5 ZNF423 NEFM FGFBP3 GABBR2 ARK2C
CELSR3 PLCXD1 STX16-NPEPL1 SUGP2 NAGK IP6K2 RBFOX1 TRIM3 RFPL4B GALNT8 SSBP3 NECAB2 TOX2 CPSF7 MAGEE2 TUBB3 ZNF821 PAK5 WASF1 TTC9B CACNG7 H3P6 SYT13 TUBBP5 RBFOX3
RGS7 NASP KCNK4 MVB12B ODF2 CALM2 TLE6 CASTOR3P SOX12 RALGAPA2 YWHAH BCL9 ATCAY PDZD4 CRYGFP MAST2 ZCCHC18 TAC1 RUNDC3A POGZ MAGED4B COCH VMA12 HS3ST5 CHTOP
CYTH2 ASXL3 LL0XNC01-240C2.1 MUM1 ARID1A RAB6B DLG3 UBTF C14orf132 PNMA3 SRSF4 PAFAH1B3 CDKN2D LINGO1 MARCKSL1 SLC7A3 ATP9A KIF5A ABCC8 MGAT3 TFAP2D ZBTB12 YWHAE RBPMS VARS2
